Organism: Homo sapiens
Source: Harmonizome dataset GO Biological Process Annotations 2023
Set type: biological process
Association: gene-biological process associations from curated gene annotations
Measurement: association by literature curation

Genes (27):
- HLA-DRB1 (major histocompatibility complex, class II, DR beta 1)
- CTSF (cathepsin F)
- HLA-DOA (major histocompatibility complex, class II, DO alpha)
- PIKFYVE (phosphoinositide kinase, FYVE-type zinc finger containing)
- HLA-DMB (major histocompatibility complex, class II, DM beta)
- FCER1G (Fc epsilon receptor Ig)
- HLA-DQA2 (major histocompatibility complex, class II, DQ alpha 2)
- CTSL (cathepsin L)
- DNM2 (dynamin 2)
- LGMN (legumain)
- HLA-DMA (major histocompatibility complex, class II, DM alpha)
- CTSV (cathepsin V)
- HLA-DPA1 (major histocompatibility complex, class II, DP alpha 1)
- HLA-DQB2 (major histocompatibility complex, class II, DQ beta 2)
- CTSE (cathepsin E)
- HLA-DRB4 (major histocompatibility complex, class II, DR beta 4)
- HLA-DRB3 (major histocompatibility complex, class II, DR beta 3)
- HLA-DOB (major histocompatibility complex, class II, DO beta)
- FCGR2B (Fc gamma receptor IIb)
- CTSD (cathepsin D)
- IFI30 (IFI30 lysosomal thiol reductase)
- CTSS (cathepsin S)
- HLA-DRB5 (major histocompatibility complex, class II, DR beta 5)
- HLA-DQA1 (major histocompatibility complex, class II, DQ alpha 1)
- B2M (beta-2-microglobulin)
- GNAO1 (G protein subunit alpha o1)
- HLA-DRA (major histocompatibility complex, class II, DR alpha)

Set: antigen processing and presentation of exogenous peptide antigen via MHC class II
The process in which an antigen-presenting cell expresses a peptide antigen of exogenous origin on its cell surface in association with an MHC class II protein complex. The peptide antigen is typically, but not always, processed from a whole protein. (Gene Ontology, GO_0019886)
Link: http://amigo.geneontology.org/amigo/term/GO_0019886
